mRNA processing
Mus musculus, Gene Ontology annotations

Any process involved in the conversion of a primary mRNA transcript into one or more mature mRNA(s) prior to translation into polypeptide.

Identifier: GO:0006397
Parent terms: is a RNA processing; is a mRNA metabolic process
Child terms with annotated genes: mRNA splicing, via spliceosome (1276); 7-methylguanosine mRNA capping (6); mRNA 3'-end processing (44); mRNA splicing, via endonucleolytic cleavage and ligation (3); mitochondrial mRNA processing (3)
Aspect: biological process
Further genes annotated only to more specific terms: 1302
Evidence codes: IBA biological aspect of ancestor; IDA direct assay; IEA electronic annotation; IMP mutant phenotype; ISO sequence orthology; ISS sequence or structural similarity; TAS traceable author statement

Genes annotated directly (15):
- Adarb1 (adenosine deaminase, RNA-specific, B1): involved in, IDA PMID:33100268
- Ddx42 (DEAD box helicase 42): involved in, IBA
- Mettl14 (methyltransferase 14, N6-adenosine-methyltransferase subunit): involved in, IDA PMID:24394384; IDA PMID:28965759; IEA; ISO
- Mettl16 (methyltransferase 16, N6-methyladenosine): involved in, IMP PMID:30197299; IEA; ISO
- Mettl3 (methyltransferase 3, N6-adenosine-methyltransferase complex catalytic subunit): involved in, IMP PMID:24209618; IMP PMID:28792938; IDA PMID:28965759; ISO
- Nsun2 (NOL1/NOP2/Sun domain family member 2): involved in, IDA PMID:23871666; IEA; ISO
- Nudt21 (nudix hydrolase 21): involved in, ISS; IBA; IEA; ISO
- Pcbp1 (poly(rC) binding protein 1): acts upstream of or within, TAS PMID:10455157
- Plcb1 (phospholipase C, beta 1): involved in, TAS PMID:9159640
- Prmt9 (protein arginine methyltransferase 9): involved in, ISS; ISO
- Qki (quaking, KH domain containing RNA binding): involved in, ISO; IEA
- Scaf1 (SR-related CTD-associated factor 1): involved in, ISO; IEA
- Srrm4 (serine/arginine repetitive matrix 4): involved in, IDA PMID:19737518; IBA
- Wtap (WT1 associating protein): involved in, ISS; IBA; ISO
- Zc3h13 (zinc finger CCCH type containing 13): involved in, IBA; ISO

Genes annotated directly: involved in, IEA (31):
Cbll1, Rbbp6, Ern2, Rbm39, Usp39, Smn1, Thoc2, Thoc2l, Nxf3, H2ab3, Ptbp1, Smndc1, Rnasel, Ptbp3, Casc3, Nxf2, Ern1, Ptbp2, Gpatch1, Ythdc1, Dbr1, Lsm2, Nxf7, U2af2, Alkbh5,
Ssu72, Hnrnpl, H2ab1, Hnrnpll, Bcas2, Thoc7

Genes annotated directly: involved in, ISS; IEA; ISO (7):
- Cmtr1 (cap methyltransferase 1)
- Hnrnpa2b1 (heterogeneous nuclear ribonucleoprotein A2/B1)
- Son (Son DNA binding protein)
- Trmt10c (tRNA methyltransferase 10C, mitochondrial RNase P subunit)
- Trmt6 (tRNA methyltransferase 6)
- Trmt61a (tRNA methyltransferase 61A)
- Virma (vir like m6A methyltransferase associated)

Genes annotated directly: involved in, ISO (7):
Khdrbs3, Sf3a2, Tcerg1, Scaf4, Scaf8, Akap8l, Phrf1

Genes annotated directly: involved in, IEA; ISO (7):
Chd8 Cpsf6 Myg1 Pcif1 Prkaca Sf3a1 Sf3a3
